# male meiosis cytokinesis

Organism: Homo sapiens
Source: Gene Ontology annotations
Aspect: biological process
Evidence codes: IBA biological aspect of ancestor

A cell cycle process that occurs as part of the male meiotic cell cycle and results in the division of the cytoplasm of a cell to produce two daughter cells.

Genes annotated directly (1):
- SHCBP1L (SHC binding and spindle associated 1 like): involved in, IBA

Identifier: GO:0007112
Synonyms: cytokinesis after male meiosis; cytokinesis involved in male meiotic cell cycle
Parent terms: is a meiotic cytokinesis; part of male meiotic nuclear division
